Abnormality Of The Nasopharynx
Homo sapiens, Harmonizome dataset DisGeNET Gene-Disease Associations

The nasopharynx (nasal part of the pharynx) lies behind the nose and above the level of the soft palate. (Human Phenotype Ontology, HP_0001739)

Link: https://www.disgenet.org/browser/0/1/0/C4025750
Set type: disease
Association: gene-disease associations curated from genetic association studies
Measurement: genetic association by data aggregation from genome-wide association and other genetic association studies

Genes (10):
GJA1 MID1 TP63 MATR3 FGFR1 MED12 SETBP1 SALL4 FGFR2 ANKH
